# L-lysine transmembrane transporter activity

Organism: Bos taurus
Source: Gene Ontology annotations
Aspect: molecular function
Evidence codes: IBA biological aspect of ancestor; IEA electronic annotation

Enables the transfer of L-lysine from one side of a membrane to the other. L-lysine is 2,6-diaminohexanoic acid.

Genes annotated directly (4):
- SLC66A1 (solute carrier family 66 member 1): enables, IBA
- SLC7A1 (solute carrier family 7 member 1): enables, IBA; IEA
- SLC7A3 (solute carrier family 7 member 3): enables, IEA
- TMEM44 (transmembrane protein 44): enables, IBA

Further genes annotated to more specific terms (2):
SLC25A29, SLC7A6

Identifier: GO:0015189
Parent terms: is a basic amino acid transmembrane transporter activity; is a L-amino acid transmembrane transporter activity
Child terms with annotated genes: high-affinity lysine transmembrane transporter activity (1); L-lysine:L-arginine antiporter activity (2)
